GO term: L-threonylcarbamoyladenylate synthase activity
Species: Sus scrofa
Database: Gene Ontology annotations
Description: Catalysis of the reaction: L-threonine + hydrogencarbonate + ATP = L-threonylcarbamoyladenylate + diphosphate + H2O.
Identifier: GO:0061710
Parent terms: is a nucleotidyltransferase activity
Aspect: molecular function
Evidence codes: IBA biological aspect of ancestor; IEA electronic annotation

Genes annotated directly (1):
- YRDC (yrdC N6-threonylcarbamoyltransferase domain containing): enables, IEA; IBA
